# ATP6V1G2

Organism: Homo sapiens
Source: miEAA, NPInter mature

microRNAs (8):
- hsa-miR-3143
- hsa-miR-633
- hsa-miR-34b-3p
- hsa-miR-513a-3p
- hsa-miR-187-3p
- hsa-miR-145-3p
- hsa-miR-466
- hsa-miR-296-3p
